# positive regulation of fat cell differentiation

Organism: Macaca mulatta
Source: Gene Ontology annotations
Aspect: biological process
Evidence codes: IBA biological aspect of ancestor; IEA electronic annotation

Any process that activates or increases the frequency, rate or extent of adipocyte differentiation.

Genes annotated directly (3):
- AAMDC (adipogenesis associated Mth938 domain containing): involved in, IBA
- SYAP1 (synapse associated protein 1): involved in, IEA; IBA
- WDFY2 (WD repeat and FYVE domain containing 2): involved in, IBA; IEA

Genes annotated directly: involved in, IEA (18):
ZFP36L1, CDS1, MEDAG, LMO3, SULT1E1, RARRES2, AKT1, LPL, NOCT, TMEM64, ZBTB16, ZFP36, ZC3H12A, LRP5, ASXL2, CREB1, CEBPB, SH3PXD2B

Further genes annotated to more specific terms (13):
- BMP7 (bone morphogenetic protein 7)
- CBX4 (chromobox 4)
- FFAR4 (free fatty acid receptor 4)
- FNDC5 (fibronectin type III domain containing 5)
- HNRNPU (heterogeneous nuclear ribonucleoprotein U)
- METRNL (meteorin like, glial cell differentiation regulator)
- NAPEPLD (N-acyl phosphatidylethanolamine phospholipase D)
- PTGS2 (prostaglandin-endoperoxide synthase 2)
- RREB1 (ras responsive element binding protein 1)
- SIX1 (SIX homeobox 1)
- SOX13 (SRY-box transcription factor 13)
- VSTM2A (V-set and transmembrane domain containing 2A)
- ZBTB7B (zinc finger and BTB domain containing 7B)

Identifier: GO:0045600
Synonyms: positive regulation of adipocyte cell differentiation; positive regulation of adipocyte differentiation; up regulation of fat cell differentiation; up-regulation of fat cell differentiation; upregulation of fat cell differentiation
Parent terms: is a positive regulation of cell differentiation; is a regulation of fat cell differentiation
Regulates: positively regulates fat cell differentiation
Child terms with annotated genes: positive regulation of brown fat cell differentiation (13)
